Organism: Homo sapiens
Source: Rat Genome Database disease ontology annotations
Evidence codes: IAGP association of genotype and phenotype

Genes annotated directly (1):
- CBS (cystathionine beta-synthase): IAGP from ClinVar PMID:10338090; IAGP from ClinVar PMID:16479318; IAGP from ClinVar PMID:20455263; 2 more

Disease: Homocystinuria, Pyridoxine-Responsive
Identifier: DOID:9003619
Parent terms: is a homocystinuria
